Organism: Homo sapiens
Source: miEAA, NPInter mature

microRNAs (62):
- hsa-miR-1224-3p
- hsa-miR-137-3p
- hsa-miR-146a-3p
- hsa-miR-146b-5p
- hsa-miR-151a-3p
- hsa-miR-15b-3p
- hsa-miR-15b-5p
- hsa-miR-16-1-3p
- hsa-miR-1911-3p
- hsa-miR-195-3p
- hsa-miR-199a-5p
- hsa-miR-199b-5p
- hsa-miR-202-3p
- hsa-miR-204-3p
- hsa-miR-21-3p
- hsa-miR-211-3p
- hsa-miR-212-5p
- hsa-miR-216a-3p
- hsa-miR-218-1-3p
- hsa-miR-27b-3p
- hsa-miR-28-3p
- hsa-miR-29a-5p
- hsa-miR-29b-2-5p
- hsa-miR-302a-3p
- hsa-miR-302f
- hsa-miR-30a-3p
- hsa-miR-30b-3p
- hsa-miR-30c-1-3p
- hsa-miR-30d-3p
- hsa-miR-30e-3p
- hsa-miR-3139
- hsa-miR-3166
- hsa-miR-324-3p
- hsa-miR-326
- hsa-miR-330-3p
- hsa-miR-338-3p
- hsa-miR-339-5p
- hsa-miR-3529-5p
- hsa-miR-362-5p
- hsa-miR-3681-3p
- hsa-miR-379-3p
- hsa-miR-384
- hsa-miR-424-5p
- hsa-miR-491-3p
- hsa-miR-497-3p
- hsa-miR-500b-5p
- hsa-miR-503-3p
- hsa-miR-506-3p
- hsa-miR-526b-3p
- hsa-miR-532-3p
- hsa-miR-543
- hsa-miR-579-3p
- hsa-miR-590-3p
- hsa-miR-636
- hsa-miR-670-5p
- hsa-miR-6893-3p
- hsa-miR-7-2-3p
- hsa-miR-708-3p
- hsa-miR-7153-5p
- hsa-miR-892c-3p
- hsa-miR-944
- hsa-miR-96-5p

microRNA set: RPS13
